Organism: Bos taurus
Source: Gene Ontology annotations
Aspect: biological process
Evidence codes: IBA biological aspect of ancestor; IEA electronic annotation; ISS sequence or structural similarity

Genes annotated directly (6):
- FOXC2 (forkhead box C2): involved in, IEA
- SYK (spleen associated tyrosine kinase): involved in, IBA; IEA
- CIB1 (calcium and integrin binding 1): involved in, ISS; IEA
- TGFB2 (transforming growth factor beta 2): involved in, ISS
- NCKAP1L (NCK associated protein 1 like): involved in, IEA
- FERMT1 (FERM domain containing kindlin 1): involved in, IEA

Further genes annotated to more specific terms (4):
- CCL5 (C-C motif chemokine ligand 5)
- PIEZO1 (piezo type mechanosensitive ion channel component 1)
- PODXL (podocalyxin like)
- SKAP1 (src kinase associated phosphoprotein 1)

GO term: positive regulation of cell adhesion mediated by integrin
Any process that activates or increases the frequency, rate, or extent of cell adhesion mediated by integrin.
Identifier: GO:0033630
Synonyms: positive regulation of cell adhesion mediated by integrin complex
Parent terms: is a regulation of cell adhesion mediated by integrin; is a positive regulation of cell adhesion
Regulates: positively regulates cell adhesion mediated by integrin
Child terms with annotated genes: positive regulation of cell-cell adhesion mediated by integrin (4)
